Organism: Homo sapiens
Source: miEAA, NPInter mature

microRNAs (1):
hsa-miR-877-3p

microRNA set: NDUFB11
